Structure: eye muscle
Species: Mus musculus
Database: Alliance of Genome Resources curated wild-type expression
Identifier: EMAPA:35335
Parent terms: part of eye; part of musculature
Child terms with annotated genes: eye skeletal muscle (160); eye smooth muscle (1)
Aspect: anatomical structure

Genes expressed here (21):
- Prkaca (protein kinase, cAMP dependent, catalytic, alpha): (TS24, RNA in situ) PMID:8794865
- Vim (vimentin): (TS24, immunohistochemistry) PMID:18192284
- Ttn (titin): (TS21, immunohistochemistry) PMID:2680424
- Negr1 (neuronal growth regulator 1): (TS21, RNA in situ) PMID:39349721
- Gjc1 (gap junction protein, gamma 1): (TS21, immunohistochemistry) PMID:39334940; (TS23, immunohistochemistry) PMID:39334940
- Myog (myogenin): (TS27, RNA in situ) PMID:15618518
- Gfap (glial fibrillary acidic protein): (TS24, immunohistochemistry) PMID:18192284
- Opcml (opioid binding protein/cell adhesion molecule-like): (TS21, RNA in situ) PMID:39349721
- Pirt (phosphoinositide-interacting regulator of transient receptor potential channels): (TS21, RNA in situ) PMID:16139508
- Gja5 (gap junction protein, alpha 5): (TS21, immunohistochemistry) PMID:39334940; (TS23, immunohistochemistry) PMID:39334940
- Ntmt2 (N-terminal Xaa-Pro-Lys N-methyltransferase 2): (TS21, RNA in situ) PMID:39349721
- Abcf1 (ATP-binding cassette, sub-family F member 1): (TS28, knock-in reporter) PMID:28542262
- Lmna (lamin A): (TS21, immunohistochemistry) PMID:2680424; (TS24, immunohistochemistry) PMID:2680424; 3 more
- Pitx2 (paired-like homeodomain transcription factor 2): (TS27, RNA in situ) PMID:15618518
- Pitx3 (paired-like homeodomain transcription factor 3): (TS23, RNA in situ) PMID:9328475
- Adamtsl5 (ADAMTS-like 5): (TS24, immunohistochemistry) PMID:23010571; (TS24, RNA in situ) PMID:23010571
- Hjv (hemojuvelin BMP co-receptor): (TS22, RNA in situ) PMID:17942375
- Zeb1 (zinc finger E-box binding homeobox 1): (TS24, immunohistochemistry) PMID:18192284
- Prkar1a (protein kinase, cAMP dependent regulatory, type I, alpha): (TS24, RNA in situ) PMID:8794865
- Gja4 (gap junction protein, alpha 4): (TS23, immunohistochemistry) PMID:39334940
- Prkcq (protein kinase C, theta): (TS27, RNA in situ) PMID:11335134

Further genes annotated to more specific terms (156):
Acta2 Actc1 Acvrl1 Adar Ahsg Alcam Alx4 Arhgap36 Arpp21 Art1 Art5 Arx Axl Barx2 Bmp3 Casq2 Cblb Ccz1 Cd248 Cdh15 Cdhr1 Chrng Cpa6 Csrp3 Cxcl12
Dct Ddit4l Dll1 Dner Eln Epha3 Erbb2 Erbb3 Ext1 Fgf5 Fgf6 Fgfr4 Fgfrl1 Fibin Flnc Fn1 Foxo1 Foxp2 Fst Fus Gpc1 Gpc4 Grin2a Gucy1b1 Hacd1
Hs6st2 Il1rapl1 Il33 Irx1 Itih5 Jag1 Kank4 Kcnd2 Kera Kif1b Kif21a Kif26b Klhl1 Klhl40 Lifr Lmod3 Lrp4 Lum Man1a Map2k1 Map2k2 Meox1 Mfap5 Mirg Musk
Mustn1 Mybpc1 Myf5 Myh1 Myh15 Myh2 Myh3 Myh4 Myh6 Myh7 Myh7b Myh8 Myl1 Myl2 Myl3 Myl4 Mylpf Mymx Myom1 Myom2 Myom3 Nedd4 Nefl Nid1 Nnat
Npy2r Nr2f1 Nr2f2 Nrk Ntn1 Nxpe2 Olfm1 Opa3 Palmd Pam Parm1 Pax7 Pcdh11x Pdgfa Pdgfrb Phlda1 Pitrm1 Plpp3 Ppfia4 Ppm1l Prkd3 Prox1 Pygm Ralgps2 Rgs5
Rimklb Rmdn3 Robo1 Rps9 Rspo2 Scx Sema5a Serpine2 Slc14a1 Slc26a7 Slc5a3 Slc6a2 Slitrk1 Smpx Snap25 Sned1 Tceal3 Tes Tle2 Tmod1 Tnfrsf19 Tnmd Tnnc2 Tpm1 Tppp3
Traf3ip3 Tspan9 Tyrp1 Ufsp1 Wnt4 Zfp703
